Set: MUTZ-8
Species: Homo sapiens
Database: Enrichr library DepMap CRISPR GeneDependency CellLines 2023
Set type: genes whose CRISPR knockout reduces the fitness of a cancer cell line
Resource: https://depmap.org/

Genes (435):
DICER1 SLC4A5 PCNP PRCC DHX30 ZZZ3 TWNK CCND2 DNAJC19 TRIB1 UBE2T TBC1D5 PHC2 VPS53 RARS2 MRPL16 KRTAP5-3 MRPL3 GJB4 AMY2A LSM14A LARP6 BCS1L EZH2 IKBKG
NDUFA8 CHKA CNBP NDUFS1 NAA35 CBFB NDUFAF2 CDIN1 SCNM1 AKIRIN1 COX5B OSM PFKFB4 RNF31 ISM2 GBGT1 UGP2 PGM3 CMC1 PRB2 NDUFS2 HSP90AA1 ZC3H13 SHC1 NDUFAF7
FAF2 CHD8 E2F3 C9orf78 NOA1 COQ2 OGA LSM12 SLTM TPRKB EGR2 NUP58 HCN2 SETDB1 CDCP2 KAT2A ATP5ME MRPL14 PLEKHM1 TRAF2 SLC16A5 CADM4 RAB6A CARS2 MRPS31
KCNH3 THAP3 WBP4 UNC50 PMM2 MBLAC1 CHTOP FANCM GOLGA8N APC IFRD2 SLC30A9 ANKRD11 VOPP1 SERF2 KHSRP FLII SOS1 WDR48 PSTK SP1 BTBD6 SDHA KRAS CCL7
EARS2 USP32 POC5 UBA5 MTRF1L MTG1 SSBP3 ZMIZ1 CTRB2 EXOC2 ARL8B POLR1G PCM1 SDHB GNPNAT1 STAG2 SIGLEC11 FDFT1 FBXO11 HSD17B10 ZNF24 PDGFRA GBP1 MED10 CEP131
CFAP144 PDE12 TBL1XR1 SMARCC1 DDX1 PPA2 PRADC1 STXBP3 ZFAND3 TUSC2 VPS45 LDB1 CSF2RB MRPL42 PIM1 TIMM8A TRUB2 UBE2S PBX2 OR1E2 FGD2 SLC25A38 LARP4B EIF5B ADSS2
SIRT5 HNRNPA1 MROH7 TRAF6 GLRX5 FAM50A REM1 TAB2 CIAO2A MRPL1 QRSL1 RANBP1 PLEKHB1 JAK2 METTL1 YME1L1 GCSH SETD2 NPEPPS SEPHS2 TEFM ODF1 RAB10 KDM8 WARS2
STK40 WDPCP MCTP1 SINHCAF GANAB DOLPP1 SLC7A5 SOCS5 MRPL18 BCL9 PRPF39 ZNF479 TM2D3 SEC62 RABIF AMBRA1 YEATS2 AIFM1 VPS29 MRPS25 PNMA1 FARS2 HMGN1 PRRC2C ZEB2
TRMT10C MAPKAPK5 JAK1 CCDC144A NOL4L XRCC2 MRM2 RUNX1 PTAR1 PI4KB HYLS1 CXCL1 ATG9A PTP4A2 COA7 RPP25L ADAMTSL4 WDR26 COASY SLC2A1 ZBTB16 STX4 TIMM17A FZR1 AZIN1
TSFM MRPS26 LIPT1 GOLGA8M ATP1B3 GFM2 MIOS TULP1 RRAGA SLX4 SEC24B PPIAL4G BIRC2 MARCHF5 EIF5AL1 CAMLG CITED2 PRKCSH TRAPPC2L CNN2 FPGS MBTPS2 LIAS RCC1L NSMCE1
OR4D2 DLD HOOK1 RB1CC1 FIS1 KMT2D KRTAP5-1 MRPS18C CNOT2 BET1 ABHD11 PCIF1 RBM15 PRAMEF12 PHF12 PRORP ITGA3 FBXO7 DHX40 ZNF730 COG2 CCDC137 SYNCRIP TEDC1 ZFP36L2
KRT33A C17orf58 DNAJB6 PTTG1 COG4 ZBTB2 NASP WDR59 STAT5A AHCYL1 SSBP1 DOLK HYDIN ALG12 RGP1 TEN1 EEFSEC NSUN4 PDZK1 DNLZ PPCDC RCOR1 GFM1 INS GATAD1
MRPS2 TRIR UROS RANBP3 CNTNAP3 SAP130 ANAPC13 BMI1 ATP5MG SLC38A2 SLC25A20 FADD EPC1 ANXA13 COA5 ZNF687 LAMTOR4 ENO1 CTBP2 SNRNP48 NDUFB4 AURKAIP1 LENG1 COX6B1 ALX3
TCERG1 FAAP100 CYP26C1 HNRNPA2B1 LARS2 ARRB1 HHEX NAMPT MRPS9 UQCR10 UCK2 SLC2A13 MRPL23 USP17L13 ARID1A PGBDF PARS2 MRPL24 CACNB1 ELAVL1 BRIP1 UFL1 TRMT61A PALB2 MRPL28
CBLL1 PDCD6 CDK6 EMC1 OR4X1 TAFAZZIN SLC3A2 UQCC5 HEXIM1 CIMAP3 NDUFA13 MNT NDUFA2 ALG10B RTRAF AGAP9 AARD CDCA3 SRSF9 MRPS7 NDUFA1 METTL17 TLCD3B GALE DCTN1
HEMK2 PDCL SUZ12 MGAT1 SEPSECS OR4N2 ZRANB2 FANCF DENND2D GSDMA MAPK6 KIAA1143 PSMG1 FASTKD5 SUFU LLPH VPS54 MYBL2 NRBF2 MYB PHF20 PPCS MED7 TRIM54 RHOA
HTT RTN4IP1 UFM1 ARF6 TNRC18 ZNF143 WDTC1 TUBG2 TOR1AIP2 HEATR3 SETD5 DYRK1A KIF14 BRD2 MRPL15 C8orf33 MACIR MICOS10 MRPS35 GAS2L2 MRPL9 COMTD1 RGPD4 SHOC2 FBLIM1
EFR3A ATP5PF YAP1 TRNAU1AP SLC5A3 SLMAP ACACA ARID2 ARHGAP11A ACTR5
